# regulatory ncRNA-mediated post-transcriptional gene silencing

Organism: Arabidopsis thaliana
Source: Gene Ontology annotations
Aspect: biological process
Evidence codes: IBA biological aspect of ancestor; IEA electronic annotation; IMP mutant phenotype

A posttranscriptional gene silencing pathway in which regulatory RNAs elicit silencing of specific target genes, either by mRNA destabilization or inhibition of translation.

Genes annotated directly (11):
- AT3G07590 (Small nuclear ribonucleoprotein family protein): involved in, IMP PMID:26842463; IEA
- AT3G15140 (Polynucleotidyl transferase, ribonuclease H-like superfamily protein): acts upstream of or within, IMP PMID:26257748
- AT4G02840 (Small nuclear ribonucleoprotein family protein): involved in, IMP PMID:26842463; IEA
- CPSF100 (cleavage and polyadenylation specificity factor 100): acts upstream of or within, IMP PMID:17008405
- EMB3011 (RNA helicase family protein): involved in, IMP PMID:25902521
- ESP1 (hydroxyproline-rich glycoprotein family protein): acts upstream of or within, IMP PMID:17008405
- ESP3 (RNA helicase family protein): acts upstream of or within, IMP PMID:17008405
- ESP4 (HEAT repeat-containing protein): acts upstream of or within, IMP PMID:17008405
- NRPD1B (nuclear RNA polymerase D1B): acts upstream of or within, IMP PMID:16140984
- NRPD2A (nuclear RNA polymerase D2A): acts upstream of or within, IMP PMID:16140984
- SDE3 (P-loop containing nucleoside triphosphate hydrolases superfamily protein): involved in, IMP PMID:22940249; IBA

Genes annotated directly: involved in, IEA (5):
AT4G10080, AT5G18130, AGO7, AT3G03870, AT4G13530

Further genes annotated to more specific terms (23):
- AGO1 (Stabilizer of iron transporter SufD / Polynucleotidyl transferase)
- HWS (Galactose oxidase/kelch repeat superfamily protein)
- DCL2 (dicer-like 2)
- AGO5 (Argonaute family protein)
- RDR6 (RNA-dependent RNA polymerase 6)
- ABH1 (ARM repeat superfamily protein)
- DRB4 (double-stranded-RNA-binding protein 4)
- RH20 (DEA(D/H)-box RNA helicase family protein)
- HYL1 (dsRNA-binding domain-like superfamily protein)
- PXMT1 (S-adenosyl-L-methionine-dependent methyltransferases superfamily protein)
- SGS3 (XS domain-containing protein / XS zinc finger domain-containing protein-like protein)
- DCL3 (dicer-like 3)
- NRPD1A (nuclear RNA polymerase D1A)
- SUO (protein SUO)
- AGO2 (Argonaute family protein)
- CBP20 (CAP-binding protein 20)
- HEN1 (double-stranded RNA binding protein-related / DsRBD protein-like protein)
- DCL1 (dicer-like 1)
- RTL1
- CSD2 (copper/zinc superoxide dismutase 2)
- DCL4 (dicer-like 4)
- CSD1 (copper/zinc superoxide dismutase 1)
- RDR2 (RNA-dependent RNA polymerase 2)

Identifier: GO:0035194
Synonyms: ncRNA-mediated post-transcriptional gene silencing; posttranscriptional gene silencing by RNA; RNA-dependent post-transcriptional gene silencing; RNA-mediated post-transcriptional gene silencing; RNA-mediated posttranscriptional gene silencing
Parent terms: is a post-transcriptional gene silencing; is a regulatory ncRNA-mediated gene silencing
Child terms with annotated genes: RNAi-mediated antiviral immune response (12); lsiRNA processing (3); miRNA-mediated post-transcriptional gene silencing (14); siRNA-mediated post-transcriptional gene silencing (6)
